Phenotype: Right ventricular cardiomyopathy
Species: Homo sapiens
Database: Human Phenotype Ontology gene annotations
Description: Right ventricular dysfunction (global or regional) with functional and morphological right ventricular abnormalities, with or without left ventricular disease.
Identifier: HP:0011663
Synonyms: Cardiomyopathy, right ventricular
Parent terms: is a Cardiomyopathy; is a Abnormal right ventricle morphology

Genes with this phenotype in their diseases (7):
- DSC2 (desmocollin 2): arrhythmogenic right ventricular dysplasia 11 (OMIM:610476)
- DSG2 (desmoglein 2): arrhythmogenic right ventricular dysplasia 10 (OMIM:610193)
- DSP (desmoplakin): arrhythmogenic right ventricular dysplasia 8 (OMIM:607450, 11/11)
- JUP (junction plakoglobin): Naxos disease (OMIM:601214, 1/1); arrhythmogenic right ventricular dysplasia 12 (OMIM:611528, 3/3)
- PKP2 (plakophilin 2): arrhythmogenic right ventricular dysplasia 9 (OMIM:609040, 32/32)
- TGFB3 (transforming growth factor beta 3): arrhythmogenic right ventricular dysplasia 1 (OMIM:107970)
- TMEM43 (transmembrane protein 43): arrhythmogenic right ventricular dysplasia 5 (OMIM:604400)
